# canonical glycolysis

Organism: Nakaseomyces glabratus CBS 138
Source: Gene Ontology annotations
Aspect: biological process
Evidence codes: IEA electronic annotation

The glycolytic process that begins with the conversion of glucose to glucose-6-phosphate by glucokinase activity. Glycolytic processes are the chemical reactions and pathways resulting in the breakdown of a carbohydrate into pyruvate, with the concomitant production of a small amount of ATP.

Genes annotated directly (2):
- CAGL0E05610g: acts upstream of or within, IEA
- TPI1 (triose-phosphate isomerase TPI1): acts upstream of or within, IEA

Identifier: GO:0061621
Parent terms: is a glucose catabolic process; is a glycolytic process through glucose-6-phosphate
